Organism: Homo sapiens
Source: miEAA, NPInter mature

microRNAs (3):
hsa-miR-196b-3p, hsa-miR-485-3p, hsa-miR-539-3p

microRNA set: RP1-199J3.5
